Phenotype: decreased a-wave implicit time
Species: Mus musculus
Database: Mouse Genome Informatics, Mammalian Phenotype annotations of single-gene genotypes
Description: decrease in the time from the onset of light stimulus to the peak of the a-wave
Identifier: MP:0012148
Synonyms: faster a-wave implicit time
Parent terms: is a abnormal a-wave implicit time

Genes whose perturbation gives this phenotype (1):
- Cdh23 (cadherin related 23 (otocadherin)): Cdh23<v-2J>/Cdh23<v-2J> PMID:14609561
